# aconitate hydratase activity

Organism: Candida albicans SC5314
Source: Gene Ontology annotations
Aspect: molecular function
Evidence codes: IBA biological aspect of ancestor; IEA electronic annotation; NAS non-traceable author statement

Catalysis of the reaction: citrate = isocitrate. The reaction occurs in two steps: (1) citrate = cis-aconitate + H2O, (2) cis-aconitate + H2O = isocitrate. This reaction is the interconversion of citrate and isocitrate via the labile, enzyme-bound intermediate cis-aconitate. Water is removed from one part of the citrate molecule and added back to a different atom to form isocitrate.

Genes annotated directly (2):
- ACO1 (aconitate hydratase): enables, NAS PMID:15387822; IBA
- ACO2 (aconitate hydratase): enables, IEA; IBA

Identifier: GO:0003994
Synonyms: aconitase activity
Parent terms: is a hydro-lyase activity
